Compound: 2MESATP
Species: Homo sapiens
Database: DGIdb

Targets (6):
- RGS4 (regulator of G protein signaling 4): DTC
- P2RY1 (purinergic receptor P2Y1): agonist, inhibitor; GuideToPharmacology
- P2RY13 (purinergic receptor P2Y13): agonist; GuideToPharmacology
- P2RY6 (pyrimidinergic receptor P2Y6): agonist; GuideToPharmacology
- DRD1 (dopamine receptor D1): DTC
- P2RY11 (purinergic receptor P2Y11): agonist; GuideToPharmacology
